Organism: Xenopus laevis
Source: Alliance of Genome Resources disease annotations
Evidence codes: IEA electronic annotation

Associated genes (39):
- plk1.S (polo like kinase 1 S homeolog): marker via orthology, IEA based on PLK1 (Hsa)
- ccnb1.2.S (cyclin B1 gene 2 S homeolog): marker via orthology, IEA based on CCNB1 (Hsa)
- ccnb1.L (cyclin B1 L homeolog): marker via orthology, IEA based on CCNB1 (Hsa)
- aurka.S (aurora kinase A S homeolog): marker via orthology, IEA based on AURKA (Hsa)
- gstm1.S (glutathione S-transferase mu 1 S homeolog): implicated via orthology, IEA based on GSTM1 (Hsa)
- tab2.L (TGF-beta activated kinase 1 (MAP3K7) binding protein 2 L homeolog): implicated via orthology, IEA based on TAB2 (Hsa)
- tab2.S (TGF-beta activated kinase 1 (MAP3K7) binding protein 2 S homeolog): implicated via orthology, IEA based on TAB2 (Hsa)
- aurka.L (aurora kinase A L homeolog): marker via orthology, IEA based on AURKA (Hsa)
- plk1.L (polo like kinase 1 L homeolog): marker via orthology, IEA based on PLK1 (Hsa)
- fubp1.L (far upstream element binding protein 1 L homeolog): marker via orthology, IEA based on FUBP1 (Hsa)
- ccng1.S (cyclin G1 S homeolog): marker via orthology, IEA based on CCNG1 (Hsa)
- ptges.S (prostaglandin E synthase S homeolog): marker via orthology, IEA based on PTGES (Hsa)
- sparc.S (secreted protein, acidic, cysteine-rich (osteonectin) S homeolog): marker via orthology, IEA based on SPARC (Hsa)
- sparc.L (secreted protein, acidic, cysteine-rich (osteonectin) L homeolog): marker via orthology, IEA based on SPARC (Hsa)
- daxx.L (death-associated protein 6 L homeolog): implicated via orthology, IEA based on DAXX (Hsa)
- akap6.L (A-kinase anchoring protein 6 L homeolog): implicated via orthology, IEA based on AKAP6 (Hsa)
- aspm.L (abnormal spindle microtubule assembly L homeolog): marker via orthology, IEA based on ASPM (Hsa)
- srsf3.S (serine/arginine-rich splicing factor 3 S homeolog): marker via orthology, IEA based on SRSF3 (Hsa)
- plk3.L (polo-like kinase 3 L homeolog): marker via orthology, IEA based on PLK3 (Hsa)
- gstt1.L (glutathione S-transferase theta 1 L homeolog): implicated via orthology, IEA based on GSTT1 (Hsa)
- rad51.L (RAD51 recombinase L homeolog): implicated via orthology, IEA based on RAD51 (Hsa)
- ercc2.L (excision repair cross-complementation group 2 L homeolog): implicated via orthology, IEA based on ERCC2 (Hsa)
- ntm.S (neurotrimin S homeolog): marker via orthology, IEA based on NTM (Hsa)
- ercc1.L (excision repair cross-complementation group 1 L homeolog): implicated via orthology, IEA based on ERCC1 (Hsa)
- runx3.S (RUNX family transcription factor 3 S homeolog): marker via orthology, IEA based on RUNX3 (Hsa)
- ccnb1.S (cyclin B1 S homeolog): marker via orthology, IEA based on CCNB1 (Hsa)
- kif1b.L (kinesin family member 1B L homeolog): implicated via orthology, IEA based on KIF1B (Hsa)
- fubp1.S (far upstream element binding protein 1 S homeolog): marker via orthology, IEA based on FUBP1 (Hsa)
- runx3.L (RUNX family transcription factor 3 L homeolog): marker via orthology, IEA based on RUNX3 (Hsa)
- plk3.S (polo-like kinase 3 S homeolog): marker via orthology, IEA based on PLK3 (Hsa)
- ptges.L (prostaglandin E synthase L homeolog): marker via orthology, IEA based on PTGES (Hsa)
- srsf3.L (serine/arginine-rich splicing factor 3 L homeolog): marker via orthology, IEA based on SRSF3 (Hsa)
- rad51.S (RAD51 recombinase S homeolog): implicated via orthology, IEA based on RAD51 (Hsa)
- akap6.S (A-kinase anchoring protein 6 S homeolog): implicated via orthology, IEA based on AKAP6 (Hsa)
- ccng1.L (cyclin G1 L homeolog): marker via orthology, IEA based on CCNG1 (Hsa)
- kif1b.S (kinesin family member 1B S homeolog): implicated via orthology, IEA based on KIF1B (Hsa)
- brd7.L (bromodomain containing 7 L homeolog): marker via orthology, IEA based on BRD7 (Hsa)
- ntm.L (neurotrimin L homeolog): marker via orthology, IEA based on NTM (Hsa)
- ccnb1.2.L (cyclin B1 gene 2 L homeolog): marker via orthology, IEA based on CCNB1 (Hsa)

Further genes annotated to more specific terms (78):
akt2.L, akt2.S, amh.L, amh.S, arhgef10l.L, arid1a.L, arid1a.S, bmp7.2.L, bmp7.2.S, bmp7.L, bmp7.S, bsg.L, bsg.S, cabin1.L, casp6.L, cav1.L, cav1.S, ccnd1.L, ccnd1.S, cd44.L, cd44.S, cyp24a1.L, cyp24a1.S, dusp1.L, dusp1.S,
edn1.L, edn1.S, ehf.L, ehf.S, hdac3.S, kiss1.S, l1cam.S, letmd1.L, letmd1.S, map2k1.L, map2k1.S, map2k4.L, map2k4.S, map2k6.L, mmp13.S, mtus1.L, mtus1.S, ncam1.L, ncam1.S, ncoa4.L, ncoa4.S, nme2.L, nme2.S, pak1.L, pak1.S,
prkca.L, prkca.S, prkci.L, prkci.S, pten.L, pten.S, ptk2.L, ptk2.S, rhoa.2.S, rhoa.L, rhoa.S, rhoc.L, rhoc.S, six1.L, six1.S, smad2.L, smad2.S, socs1.L, socs1.S, socs2.L, socs2.S, stk11.L, stk11.S, tp53.L, tp53.S,
vegfd.L, wt1.L, wt1.S

Disease: ovary epithelial cancer
An ovarian cancer that is derives from ovarian surface epithelium.
Identifier: DOID:2152
Synonyms: epithelial tumor of ovary; malignant epithelial tumor of ovary; ovarian epithelial cancer; ovarian surface epithelial-stromal tumor
Parent terms: is a ovarian cancer; is a carcinoma; is a Glandular and Epithelial Neoplasms
Child terms with annotated genes: malignant ovarian surface epithelial-stromal neoplasm (78); ovarian endometrial cancer (1); Krukenberg carcinoma (2)
